PC(18:1(11Z)/16:1(9Z))
Homo sapiens, Harmonizome dataset HMDB Metabolites of Enzymes

Link: http://www.hmdb.ca/metabolites/HMDB08068
Set type: metabolite
Association: protein-metabolite associations by manual literature curation
Measurement: association by literature curation

Genes (77):
- ABCB4 (ATP binding cassette subfamily B member 4)
- APOA5 (apolipoprotein A5)
- ARFGAP1 (ARF GTPase activating protein 1)
- ATP10A (ATPase phospholipid transporting 10A (putative))
- ATP10B (ATPase phospholipid transporting 10B (putative))
- ATP10D (ATPase phospholipid transporting 10D (putative))
- ATP11A (ATPase phospholipid transporting 11A)
- ATP11B (ATPase phospholipid transporting 11B (putative))
- ATP11C (ATPase phospholipid transporting 11C (ATP11C blood group))
- ATP8A1 (ATPase phospholipid transporting 8A1)
- ATP8A2 (ATPase phospholipid transporting 8A2)
- ATP8B1 (ATPase phospholipid transporting 8B1)
- ATP8B2 (ATPase phospholipid transporting 8B2)
- ATP8B3 (ATPase phospholipid transporting 8B3)
- ATP8B4 (ATPase phospholipid transporting 8B4 (putative))
- ATP9A (ATPase phospholipid transporting 9A)
- BDH1 (3-hydroxybutyrate dehydrogenase 1)
- CEPT1 (choline/ethanolamine phosphotransferase 1)
- CHKA (choline kinase alpha)
- CHPT1 (choline phosphotransferase 1)
- CLC (Charcot-Leyden crystal galectin)
- LCAT (lecithin-cholesterol acyltransferase)
- LPCAT1 (lysophosphatidylcholine acyltransferase 1)
- LPCAT2 (lysophosphatidylcholine acyltransferase 2)
- LPCAT3 (lysophosphatidylcholine acyltransferase 3)
- LRAT (lecithin retinol acyltransferase)
- LYPLA1 (lysophospholipase 1)
- LYPLA2 (lysophospholipase 2)
- MOGAT2 (monoacylglycerol O-acyltransferase 2)
- PCTP (phosphatidylcholine transfer protein)
- PCYT1A (phosphate cytidylyltransferase 1A, choline)
- PCYT1B (phosphate cytidylyltransferase 1B, choline)
- PEBP1 (phosphatidylethanolamine binding protein 1)
- PEBP4 (phosphatidylethanolamine binding protein 4)
- PEMT (phosphatidylethanolamine N-methyltransferase)
- PITPNA (phosphatidylinositol transfer protein alpha)
- PITPNB (phosphatidylinositol transfer protein beta)
- PITPNM1 (phosphatidylinositol transfer protein membrane associated 1)
- PITPNM2 (phosphatidylinositol transfer protein membrane associated 2)
- PITPNM3 (PITPNM family member 3)
- PLA2G10 (phospholipase A2 group X)
- PLA2G12A (phospholipase A2 group XIIA)
- PLA2G12B (phospholipase A2 group XIIB)
- PLA2G15 (phospholipase A2 group XV)
- PLA2G1B (phospholipase A2 group IB)
- PLA2G2A (phospholipase A2 group IIA)
- PLA2G2C (phospholipase A2 group IIC)
- PLA2G2D (phospholipase A2 group IID)
- PLA2G2E (phospholipase A2 group IIE)
- PLA2G2F (phospholipase A2 group IIF)
- PLA2G3 (phospholipase A2 group III)
- PLA2G4A (phospholipase A2 group IVA)
- PLA2G4B (phospholipase A2 group IVB)
- PLA2G4C (phospholipase A2 group IVC)
- PLA2G4D (phospholipase A2 group IVD)
- PLA2G4E (phospholipase A2 group IVE)
- PLA2G4F (phospholipase A2 group IVF)
- PLA2G5 (phospholipase A2 group V)
- PLA2G6 (phospholipase A2 group VI)
- PLB1 (phospholipase B1)
- PLCD3 (phospholipase C delta 3)
- PLD1 (phospholipase D1)
- PLD2 (phospholipase D2)
- PLD3 (phospholipase D family member 3)
- PLD4 (phospholipase D family member 4)
- PLD6 (phospholipase D family member 6)
- PLSCR1 (phospholipid scramblase 1)
- PLSCR2 (phospholipid scramblase 2)
- PLSCR3 (phospholipid scramblase 3)
- PLSCR4 (phospholipid scramblase 4)
- PLSCR5 (phospholipid scramblase family member 5)
- PLTP (phospholipid transfer protein)
- PNPLA6 (patatin like domain 6, lysophospholipase)
- PTDSS1 (phosphatidylserine synthase 1)
- SCGB1A1 (secretoglobin family 1A member 1)
- SGMS1 (sphingomyelin synthase 1)
- SGMS2 (sphingomyelin synthase 2)
